# Moyamoya disease

Organism: Saccharomyces cerevisiae S288C
Source: Alliance of Genome Resources disease annotations
Evidence codes: IEA electronic annotation; IMP mutant phenotype; ISS sequence or structural similarity

A cerebral arterial disease characterized by constriction of certain arteries at the base of the brain. Blood flow is blocked by the constriction and also by blood clots.

Associated genes (2):
- BNI4 (Bni4p): implicated via orthology, IEA based on PHACTR1 (Hsa)
- ACT1 (actin): implicated, IMP PMID:22753406; ISS based on ACTA2 (Hsa) PMID:22753406 | implicated via orthology, IEA based on ACTA2 (Hsa)

Identifier: DOID:13099
Synonyms: cerebrovascular Moyamoya disease; classic Moyamoya disease; Moya Moya disease; Moyamoya syndrome; MYMY; progressive intracranial arterial occlusion
Parent terms: is a carotid artery disease; is a cerebral arterial disease; is a Arterial Occlusive Diseases
